ZNF627 (zinc finger protein 627)
Homo sapiens, ChEA3 tissue library, colon

Content: genes co-expressed with the factor in samples of this tissue

Co-expressed genes (299):
RSRC1, TMEM209, GSTCD, THNSL1, ZNF658, SEC22A, CEP97, FZD3, ZBTB35, LSM11, POLR3B, HSPA4L, THAP5, ZNF286A, NAA30, CEP152, ZNF252P, ZRANB3, H4C3, FASTKD2, ZNF124, WDR89, ZNF277, MRPL30, BRMS1L,
WDR36, KIAA1143, USP37, TMTC3, SHQ1, NAPG, RO60, DUXAP9, ZNF148, TTC5, WRN, CEP57L1, YEATS4, ZNF30, ZNF451, BARD1, ADAT1, PTENP1, SMIM8, ZNF624, MPHOSPH9, FOCAD, ZNF564, POLR3A, KIF27,
MCPH1, FAM133B, PSMC6, RHOT1, HACD3, NUDT19, BTF3L4, H2BC6, NEK2, ZC3H14, H1-4, PHAX, ZMYM1, PEX1, H2BC13, DGCR5, SUZ12, ZNF322, WDHD1, IQCH, RUFY2, BLOC1S5, ZNF484, EPHX4, KLHL8,
TRNT1, C3orf38, CAND1, CFAP97, POFUT3, PXYLP1, LIN52, VPS35, TMX1, VMA21, SP4, KIF15, CUL5, CPSF2, THUMPD1, MRPS17, SNX14, CENPE, RTKN2, H2BC9, HYAL3, NAA35, GUSBP1, EML5, ZNF555,
ZNF214, UBE3D, RAD17, NKAPD1, MIS18BP1, EXOC5, HDAC8, HAUS2, H2AC11, TTC21B, NARS2, ZNF16, LARS1, SP3, REST, H3C2, ZNF215, H3C1, H2BC15, SUV39H2, H2BC5, ZNF510, SMARCAD1, MNAT1, ARMC1,
GTPBP10, H3C15, H3C14, H3C7, MCM9, NUP43, SLC25A51, H3C10, C2orf69, ACTR8, MINDY2, NDC80, ZNF619, NUP155, MSX2, TRMT5, H2AC17, ESCO2, SMAD5, BAG4, GIN1, BTBD1, ZNF563, H2BC17, LA16C-60H5.7,
DDX50, DDX52, PLEKHA8, KNL1, H2BC12, PALB2, ZNF557, ZNF121, SAXO2, PGM2, TTK, CHRNA5, WDR41, H2AC7, FAIM, SMYD3, WDR12, ALG10, PMS2, DTWD2, DNA2, ZNF749, H2BC26, UTP15, KLHL7,
GLCE, SLF1, ERCC8, ACTR6, H2AC12, SFMBT1, STOX1, THUMPD3, ZSCAN5A, NDP, ESCO1, PLA2G12A, RRP15, CTD-3006G17.2, H2BP1, GRIP1, ZNF197, SLX4IP, GRHL1, CSNK1A1, NEDD1, RPS4XP14, CBX3P2, ERCC4, SLC9A7,
TRIM59, RNF8, TFAM, KIAA1586, CENPK, ZNF425, KCNJ11, PAFAH1B2, RLIG1, H4C2, CHEK2, MEAF6, WDR76, RPUSD4, SEH1L, ASNSD1, H2AC13, SINHCAF, ZYG11B, PIGN, NUDT21, NUP35, WWOX, SENP5, GOLM2,
NEK2P4, H2AC20, TMEM231, WDR72, SRFBP1, KLHL31, DPY19L4, ZNF12, LRRC49, NFXL1, CFAP47, RBMXL1, TMEM184C, RAD1, DSTYK, C4orf46, CCDC77, H1-2, EEF1AKMT2, DTD2, ARL6, RAP1GDS1, IFNWP19, NUP205, FANCB,
SPAST, USP6NL, TMEM33, PRPF40A, CLASP2, HEATR1, PTPN4, H4C11, RFC1, OBI1, CENPU, AC093642.5, DIS3L, TMEM191C, RPGRIP1L, NUP133, RAD54B, NANP, UBA6, CNOT10, ZNF644, FAM169A, ZNF74, NUDCD2, METTL6,
ZCCHC7, LANCL1, IFT38, AKTIP, H2BC27P, CCSAP, KRABD2, B3GALNT2, BTBD8, GABPB1, RDH11, KLHL12, KLHL28, ZNRF3, BBX, FAF1, ZNF286B, RP11-257K9.8, KLHL23, SLC19A2, SERPINH1P1, EPYC, NAALADL2, MAN1A2
